Disease: Chilblain lupus
Species: Xenopus laevis
Database: Alliance of Genome Resources disease annotations
Description: A cutaneous form of systemic lupus erythermatosus that is characterized by painful nodular skin lesions precipitated by variation in temperatures, has material basis in autosomal dominant inheritance of mutation in the TREX1 gene.
Identifier: DOID:0060386
Synonyms: Chilblain lupus erythematosus
Parent terms: is a cutaneous lupus erythematosus
Evidence codes: IEA electronic annotation

Associated genes (2):
- samhd1.L (SAM domain and HD domain 1 L homeolog): implicated via orthology, IEA based on SAMHD1 (Hsa)
- samhd1.S (SAM domain and HD domain 1 S homeolog): implicated via orthology, IEA based on SAMHD1 (Hsa)
